Gene list: azaspiracid
Species: Homo sapiens
Database: Harmonizome dataset CTD Gene-Chemical Interactions
Link: http://ctdbase.org/detail.go?type=chem&acc=C406592
Set type: chemical
Association: gene-chemical associations by manual literature curation
Measurement: association by literature curation

Genes (7):
- CASP3 (caspase 3)
- MAPK8 (mitogen-activated protein kinase 8)
- PRLR (prolactin receptor)
- KCNH2 (potassium voltage-gated channel subfamily H member 2)
- CTSD (cathepsin D)
- CDH1 (cadherin 1)
- MAPK9 (mitogen-activated protein kinase 9)
